Gene set: Bone Marrow-L2-Macrophage
Species: Homo sapiens
Database: Enrichr library Azimuth 2023
Set type: marker genes of a cell type
Resource: https://azimuth.hubmapconsortium.org/

Genes (9):
- SELENOP (selenoprotein P)
- FABP4 (fatty acid binding protein 4)
- CD5L (CD5 molecule like)
- C1QA (complement C1q A chain)
- CCL18 (C-C motif chemokine ligand 18)
- APOE (apolipoprotein E)
- C1QC (complement C1q C chain)
- C1QB (complement C1q B chain)
- FABP3 (fatty acid binding protein 3)
